response to peptidoglycan
Rattus norvegicus, Gene Ontology annotations

Any process that results in a change in state or activity of an organism (in terms of movement, secretion, enzyme production, gene expression, etc.) as a result of a peptidoglycan stimulus. Peptidoglycan is a bacterial cell wall macromolecule.

Identifier: GO:0032494
Parent terms: is a response to molecule of bacterial origin; is a response to nitrogen compound; is a response to oxygen-containing compound
Child terms with annotated genes: detection of peptidoglycan (2); cellular response to peptidoglycan (9)
Aspect: biological process
Evidence codes: IEA electronic annotation; ISO sequence orthology

Genes annotated directly (2):
- Inava (innate immunity activator): involved in, IEA; ISO
- Irak3 (interleukin-1 receptor-associated kinase 3): involved in, IEA; ISO

Genes annotated directly: acts upstream of or within, ISO (6):
- C5ar1 (complement C5a receptor 1)
- Irak1 (interleukin-1 receptor-associated kinase 1)
- Tlr2 (toll-like receptor 2)
- Myd88 (MYD88, innate immune signal transduction adaptor)
- Nod2 (nucleotide-binding oligomerization domain containing 2)
- Card9 (caspase recruitment domain family, member 9)

Further genes annotated to more specific terms (7):
- Camp (cathelicidin antimicrobial peptide)
- Defb25 (defensin beta 25)
- Irf5 (interferon regulatory factor 5)
- Nlrp3 (NLR family, pyrin domain containing 3)
- Rela (RELA proto-oncogene, NF-kB subunit)
- Ripk2 (receptor-interacting serine-threonine kinase 2)
- Trem2 (triggering receptor expressed on myeloid cells 2)
